# Stomach_Hofsli05_95genes

Organism: Homo sapiens
Source: GeneSigDB
Tissue: Stomach
Study organism: Human
Platform: Custom cDNA Array
Source paper: PMID 15846300, SuppTable11

SUPPLEMENTAL TABLE I: GENES SIGNIFICANTLY1 REGULATED BY GASTRIN 1Significantly (p £ 0.05) differentially expressed genes with a microarray ratio < 0.8 or > 1.25. - 2GeneBank accession number. – 3Microarray ratio (treated/untreated cells). – 4Number of observations of each gene (one measured spot = one observation; since each probe was printed twice on each array  one hybridization may give two observations for each gene). The data are based on samples from two biological experiments of which one sample was hybridized once  and the other twice. 

Genes (91):
- OS9 (OS9 endoplasmic reticulum lectin)
- PFKM (phosphofructokinase, muscle)
- MYO5B (myosin VB)
- EIF3E (eukaryotic translation initiation factor 3 subunit E)
- PPARG (peroxisome proliferator activated receptor gamma)
- PTGES3 (prostaglandin E synthase 3)
- PSME2 (proteasome activator subunit 2)
- CDH11 (cadherin 11)
- RRM2 (ribonucleotide reductase regulatory subunit M2)
- RAB8A (RAB8A, member RAS oncogene family)
- MMP7 (matrix metallopeptidase 7)
- RCN2 (reticulocalbin 2)
- GLRX (glutaredoxin)
- ANXA11 (annexin A11)
- LMO2 (LIM domain only 2)
- CCR1 (C-C motif chemokine receptor 1)
- CAMK2D (calcium/calmodulin dependent protein kinase II delta)
- UBE3A (ubiquitin protein ligase E3A)
- EPS15 (epidermal growth factor receptor pathway substrate 15)
- BTG1 (BTG anti-proliferation factor 1)
- PDE8A (phosphodiesterase 8A)
- LIG3 (DNA ligase 3)
- LTBR (lymphotoxin beta receptor)
- SYK (spleen associated tyrosine kinase)
- AKAP13 (A-kinase anchoring protein 13)
- CXCL8 (C-X-C motif chemokine ligand 8)
- CDH6 (cadherin 6)
- LGALS3BP (galectin 3 binding protein)
- HDAC2 (histone deacetylase 2)
- PNP (purine nucleoside phosphorylase)
- CCL2 (C-C motif chemokine ligand 2)
- HCLS1 (hematopoietic cell-specific Lyn substrate 1)
- BAK1 (BCL2 antagonist/killer 1)
- ST3GAL4 (ST3 beta-galactoside alpha-2,3-sialyltransferase 4)
- EEF2 (eukaryotic translation elongation factor 2)
- LAMA5 (laminin subunit alpha 5)
- S100A3 (S100 calcium binding protein A3)
- BCAT2 (branched chain amino acid transaminase 2)
- GSTA4 (glutathione S-transferase alpha 4)
- KRT15 (keratin 15)
- FGF1 (fibroblast growth factor 1)
- IGFBP1 (insulin like growth factor binding protein 1)
- CAMP (cathelicidin antimicrobial peptide)
- RPSA (ribosomal protein SA)
- HOXA1 (homeobox A1)
- HOXD4 (homeobox D4)
- UBE2E1 (ubiquitin conjugating enzyme E2 E1)
- MLF2 (myeloid leukemia factor 2)
- IL2RB (interleukin 2 receptor subunit beta)
- ENOSF1 (enolase superfamily member 1)
- EWSR1 (EWS RNA binding protein 1)
- ACADVL (acyl-CoA dehydrogenase very long chain)
- PRKCA (protein kinase C alpha)
- CXCL9 (C-X-C motif chemokine ligand 9)
- PCSK1 (proprotein convertase subtilisin/kexin type 1)
- ATF4 (activating transcription factor 4)
- CCT6A (chaperonin containing TCP1 subunit 6A)
- MAN2C1 (mannosidase alpha class 2C member 1)
- AURKB (aurora kinase B)
- GTF2F1 (general transcription factor IIF subunit 1)
- TRIP13 (thyroid hormone receptor interactor 13)
- TFRC (transferrin receptor)
- PSMD2 (proteasome 26S subunit ubiquitin receptor, non-ATPase 2)
- CEBPD (CCAAT enhancer binding protein delta)
- PIM1 (Pim-1 proto-oncogene, serine/threonine kinase)
- ERCC5 (ERCC excision repair 5, endonuclease)
- MGST1 (microsomal glutathione S-transferase 1)
- PLEKHO1 (pleckstrin homology domain containing O1)
- GNRH1 (gonadotropin releasing hormone 1)
- IRAG2 (inositol 1,4,5-triphosphate receptor associated 2)
- SERPINA5 (serpin family A member 5)
- IER2 (immediate early response 2)
- RAB18 (RAB18, member RAS oncogene family)
- APOC3 (apolipoprotein C3)
- EGR3 (early growth response 3)
- ITGAV (integrin subunit alpha V)
- YWHAE (tyrosine 3-monooxygenase/tryptophan 5-monooxygenase activation protein epsilon)
- IL33R (interleukin 33 receptor)
- RCBTB2 (RCC1 and BTB domain containing protein 2)
- HLA-C (major histocompatibility complex, class I, C)
- MCM3 (minichromosome maintenance complex component 3)
- MAP1B (microtubule associated protein 1B)
- CCNI (cyclin I)
- SATB1 (SATB homeobox 1)
- RAD23A (RAD23 nucleotide excision repair protein A)
- GSTT1 (glutathione S-transferase theta 1)
- CCL16 (C-C motif chemokine ligand 16)
- FHL1 (four and a half LIM domains 1)
- SPOP (speckle type BTB/POZ protein)
- NFIL3 (nuclear factor, interleukin 3 regulated)
- SMG1 (SMG1 nonsense mediated mRNA decay associated PI3K related kinase)
